# P4.pa

Organism: Caenorhabditis elegans
Source: Alliance of Genome Resources curated wild-type expression

Anterior daughter cell of P4.p, fuses into postembryonic large hypodermal syncytium in hermaphrodite.

Genes expressed here (22):
- lin-12 (lin-12/Notch intracellular domain): (Nematoda Life Stage, in situ reporter) PMID:9671583; (Nematoda Life Stage, in situ reporter) PMID:8647389
- smp-1 (Sema domain-containing protein;Semaphorin-1A): (Nematoda Life Stage, in situ reporter) PMID:15936335
- eps-8 (SAM domain-containing protein;SH3 domain-containing protein): (Nematoda Life Stage, in situ reporter) PMID:16688213
- let-765 (Protein strawberry notch homolog): (Nematoda Life Stage, in situ reporter) PMID:20230814
- ddb-1 (DNA damage-binding protein 1): (Nematoda Life Stage, in situ reporter) PMID:17145765
- vav-1 (Protein vav;Protein vav-1): (Nematoda Life Stage, in situ reporter) PMID:16239437
- lin-36 (Protein lin-36): (Nematoda Life Stage, in situ reporter) PMID:10393123
- nhr-57 (Nuclear hormone receptor family member nhr-57): (Nematoda Life Stage, in situ reporter) PMID:31126994
- egl-18 (Putative transcription factor egl-18): (Nematoda Life Stage, in situ reporter) PMID:12399309; (Nematoda Life Stage, in situ reporter) PMID:14975731
- ect-2 (Protein ECT2): (Nematoda Life Stage, in situ reporter) PMID:16170304
- sur-2 (Mediator of RNA polymerase II transcription subunit 23): (Nematoda Life Stage, in situ reporter) PMID:7557379
- chw-1 (CHp/Wrch Rho-like protein homolog): (L3 larva Ce, in situ reporter) PMID:26208319; (L4 larva Ce, in situ reporter) PMID:26208319
- cki-2 (Cyclin-dependent kinase inhibitor domain-containing protein): (Nematoda Life Stage, in situ reporter) PMID:19597327
- alx-1 (Apoptosis-linked gene 2-interacting protein X 1): (Nematoda Life Stage, in situ reporter) PMID:16236769
- eor-2 (EOR-2): (Nematoda Life Stage, in situ reporter) PMID:12130541
- daf-12 (Nuclear hormone receptor HR3;Nuclear hormone receptor family member daf-12): (Nematoda Life Stage, in situ reporter) PMID:10859169
- plx-1 (Sema domain-containing protein): (Nematoda Life Stage, in situ reporter) PMID:15936335; (Nematoda Life Stage, in situ reporter) PMID:11959816
- sel-2 (Putative neurobeachin homolog): (Nematoda Life Stage, in situ reporter) PMID:17215302
- eff-1 (Protein kinase domain-containing protein): (Nematoda Life Stage, in situ reporter) PMID:12502736
- eor-1 (C2H2-type domain-containing protein;Zinc finger protein): (Nematoda Life Stage, in situ reporter) PMID:12130541
- nlp-26 (Neuropeptide-Like Protein): (L2 larva Ce, in situ reporter) PMID:32439759; (L3 larva Ce, in situ reporter) PMID:32439759
- vang-1 (Vang-like protein): (Nematoda Life Stage, in situ reporter) PMID:18724937

Identifier: WBbt:0004151
Parent terms: is a hyp7 precursor cell
